Cell type: Mesenchymal cell, Fetal liver
Species: Mus musculus
Database: CellMarker 2.0
Cell Ontology: CL:0008019
Papers: Comparative analysis of cell lineage differentiation during hepatogenesis in humans and mice at the single-cell transcriptome level. Cell research 2020 (PMID 32690901)
Tissue: Fetal liver
Condition: normal

Marker genes (2):
- Col1a1 (collagen, type I, alpha 1): experiment (PMID 32690901)
- Pdgfra (platelet derived growth factor receptor, alpha polypeptide): experiment (PMID 32690901)
